Organism: Homo sapiens
Source: DisGeNET, all sources
Class: Neoplastic Process

Score 0.3 or more (45):
CTNNB1, ERBB3, NRAS, ROS1, MAPK14, EPHA2, MLH1, ACVR2A, ATM, AXL, BMPR1A, BMPR1B, BRDT, EPHA8, EPHB1, EPHB4, ERN1, GRK6, INSR, ITK, JAK3, MARK1, MAP3K9, NTRK3, PDGFRB,
PRKAA2, BRD2, RPS6KA3, TGFBR2, TTN, BRD3, TRRAP, DCLK1, TNK2, SPEG, TLK2, PRKD2, MINK1, STK26, TRPM7, TEX14, BRSK1, MLKL, EPHA10, WEE2

Score 0.1 to 0.3 (30):
ERBB2, TP53, PTEN, CDKN2A, PIK3CA, FGFR2, SMAD4, FGFR1, MTOR, KIT, KRAS, PSCA, FBXW7, ACVR1, RHOA, B2M, BRAF, CREBBP, GBA1LP, GNAS, HRAS, POLE, PPP2R1A, MAP2K1, MAP2K2,
PTPN11, RAF1, JRK, CNOT9, MED12

Score below 0.1, mostly text-mined (378):
PTGS2, MT-CO2, MTCO2P12, JAG1, MYC, CD274, AFP, CD44, CEACAM5, EGFR, IL1B, CXCL8, SERPINE1, TNF, NET1, BCL2, CDKN1A, GAST, GSTM1, HLA-DQA1, IL6, S100A8, TYMS, KLF4, YAP1,
SMUG1, PLCE1, MIR21, HOTAIR, AKT1, APC, FAS, KLF5, CD68, CDX2, CYLD, NQO1, ERCC1, GSTT1, HIF1A, HMGB1, IL1RN, IL10, STMN1, MET, MMP9, NOTCH1, PIK3CB, PIK3CD, PIK3CG,
PLAGL1, PLCG1, PTPN3, MAP2K4, SOX2, SPARC, STAT3, TOP2A, ARID1A, PROM1, MSLN, DKK1, LATS2, FOXP3, ING4, CD276, ANTXR1, MALAT1, MIR107, MIR214, MIR34A, NAT1, NAT2, ACTB, ADRB2,
ALPG, ANG, ANXA1, ANXA7, APEX1, BIRC5, FASLG, AQP1, AQP3, AR, CCND1, CA9, CASP7, CCNB1, CCNG2, CD247, CD80, LRBA, CDC25A, CDH1, CDH17, CDK2, CDK9, CHGA, CLIC1,
CCR7, COL4A1, COL5A2, MAP3K8, CLDN3, CLDN7, CYP1A1, CYP2A6, CYP2E1, DAPK1, ELAVL2, ELF3, ENO1, EPAS1, STOM, ESR2, ETS1, ETV4, F3, FASN, FGF2, FGF9, VEGFD, FOXM1, FOXO3,
FLT1, GAB1, GAD1, GALNT2, GATA3, GATA4, GHSR, GLI3, GLS, GPR15, GPR39, GRP, GUCY2C, HLA-A, HLA-DQB1, HLA-DRB1, HMOX1, HNRNPA1, HNRNPA2B1, HOXD4, HPGD, HSPA4, HSPA5, HSPB1, HSPB2,
IFN1@, IFNA1, IFNA2, IFNA13, IFNA17, IGF1R, IGF2, IGFBP3, IGFBP6, IL2RA, CXCR1, IL17A, IRF2, ISG20, ISL1, KDR, KISS1, KPNA2, KRT17, LETM1, LGALS1, LGALS3, LIMS1, LTA, SMAD2,
SMAD7, MAP6, MATN3, MCC, MCL1, MCM5, MCM7, MDM2, MDM4, MGAT5, CD99, MMP1, MMP2, MMP7, MMP11, ABCC1, MSH3, MSMB, MST1, MTAP, MTHFR, MUC1, MUC3A, MUC6, CEACAM6,
NOTCH2, SERPINB2, PCNA, PGF, PLA2G2A, PPARD, PPARG, PRKCI, PTHLH, PTPN4, PTPRD, PTPRF, RAB1A, RAC1, REG1A, RNU1-4, RPN2, RTKN, S100A9, SDHA, SRSF7, SGCB, SLC6A2, SLCO2A1, SOX10,
SRI, SST, SSTR3, SULT1E1, TAC1, TAP1, TAP2, GCFC2, TGFB1, TIMP2, TIMP3, TWIST1, VEGFA, WRN, TRIM25, CXCR4, FOSL1, COLQ, BAP1, LGR5, NCOA1, DLK1, SQSTM1, HSPB3, TRPA1,
DOK2, CLDN6, CLDN1, SLC6A5, EBAG9, LPAR2, CD163, RIN1, TRAF4, ESPL1, IST1, ZEB2, TNFSF15, AKT3, HDAC6, DNM1L, TSPAN1, SPRY2, ABCC4, CXCR6, PLAC1, NES, LILRB1, IL24, CNMD,
UBE2C, WDHD1, USP33, DICER1, SIRT1, PRPF31, GNL3, MYEOV, RNU6-1, RNU1-1, SLC39A1, HPGDS, REM1, SNX10, STOML2, GAL, ANGPTL4, A4GNT, ZDHHC2, IGF2-AS, WWOX, PPIL3, A4GALT, EPN3, PRPF38B,
HDAC8, CFC1, SLC12A9, CTNNBIP1, AICDA, CXCL16, FAT4, VTCN1, PALB2, RUBCNL, COL18A1, TXNDC5, MAP1LC3B, EMC6, TMPRSS13, ZNRF3, PPP1R1B, KISS1R, RIOX2, TNS4, LMLN, TRIM15, CGB5, IL17F, NUP35,
RBM45, SLCO6A1, LAYN, DRAIC, BTLA, FEZF1-AS1, DACT2, GALNTL5, LTO1, ANKRD33, SOX2-OT, GSTK1, GALNT18, SBK1, GASAL1, LINC01194, MIR125A, MIR138-2, MIR139, MIR145, MIR15A, MIR16-1, MIR18A, MIR196A1, MIR205,
MIR23B, MIR25, MIR27A, MIR299, MIR29C, MIR30A, MIR31, MIR7-3, MIR95, MIR133B, MIR135B, MIR372, MIR375, MIR382, MIR383, MIR490, MIR503, MIR486-1, ACOT1, LRTM3, MIR570, POTEF, CD24, GAPLINC, LINC01234,
CCAT1, RNVU1-4, H3P10

Disease: Gastric Adenocarcinoma
UMLS: C0278701
